# Senior-Loken syndrome 6

Organism: Homo sapiens
Source: Rat Genome Database disease ontology annotations
Evidence codes: EXP inferred from experiment; IAGP association of genotype and phenotype

A Senior-Loken syndrome characterized by the association of nephronophthisis resulting in end-stage renal disease in the second decade of life with retinal degeneration that has material basis in homozygous mutation in the NPHP6 gene on chromosome 12q21.

Genes annotated directly (2):
- CEP290 (centrosomal protein 290): EXP from CTD; IAGP from ClinVar; IAGP from OMIM; 12 more
- DDHD2 (DDHD domain containing 2): IAGP from ClinVar PMID:25741868

Identifier: DOID:0061280
Synonyms: SLSN6
Parent terms: is a Senior-Loken syndrome
